ZNF41 (zinc finger protein 41)
Homo sapiens, ChEA3 tissue library, fibroblast

Content: genes co-expressed with the factor in samples of this tissue

Co-expressed genes (300):
TRIP12, RAB23, DPY19L1, BPNT2, SETD7, ARHGAP21, ARCN1, CAMSAP2, JAK1, ANO6, TEAD1, KIF5B, AKAP11, IQGAP1, PICALM, ATP11B, RAPH1, CAPRIN1, ATP13A3, STAG1, NOTCH2, NIPAL2, HIF1A, SEPTIN2, ESYT2,
NUP153, ATRN, FSTL1, XPOT, TRIM15, SPEF1, TASOR2, PTPN21, UGGT1, CEP170, PATL1, LAMC1, BTBD1, AFF4, OTUD4, GSK3B, FAM13B, WNK1, SMURF1, SNX25, NCKAP1, BLTP2, FBN1, YAP1, KIRREL1,
IPO7, GBE1, SH3D19, NEK7, AP3B1, FAM120A, ITGB1, ANTXR2, ZDHHC20, TPM4, ZMYND11, PAK2, GNG12, EXT2, KLHL15, LMAN1, TMEM181, ZFP91, DENND5A, UBE3C, RANBP9, TGFBR2, YME1L1, CSDE1, SPAG9,
ITGAV, GNS, TM9SF4, RASSF8, IPO5, WAPL, AHCTF1, ARHGAP35, DAP3P1, NR3C1, FNDC3B, FN1, PIP5K1A, STT3B, ZBTB33, TFDP1, PRKD3, TXNDC5, MED1, YWHAG, DNAJC13, CLIC4, CAB39, USP25, ACTR2,
MYO1B, USP12, NBR1, CPOX, RB1, RACGAP1, USP24, EIF4G2, PDS5A, AHNAK, ECPAS, DOCK1, SPOCK1, MYOF, PLOD2, MSN, OPA1, STRN, SPTY2D1, MTPN, OXSR1, IL13RA1, MAP3K2, MCFD2, PIK3C2A,
FGF2, CANX, OCRL, FBXW11, SLC41A1, MED13, ZNF664, LMBRD2, COPA, FAM20B, TNPO1, TNS1, MAPK1, AIDA, NR2C2, RP11-265D20.1, FBXL3, TRAM2, HUWE1, AC125634.1, ALDH1L2, PTPRM, ZC3H11A, ARFGEF2, CPD,
RC3H2, PCGF5, PRKAA1, TRAPPC10, RALGAPB, AKT3, MTATP6P3, NRAS, LHFPL2, CLMP, DHX40, DCAF6, GOLPH3, TM9SF3, SCRN1, NCOA3, CKAP5, AC021106.1, VIRMA, DIP2B, SLFN5, RAD23B, MICAL2, GREM1, BRAF,
MCMBP, CYP2G1P, ABHD2, AP1G1, LOX, RCN1, UHMK1, AGPS, SMCHD1, SP3, UBP1, BLTP3B, EPC2, RP11-597K23.1, FAM199X, PALM2AKAP2, SPIRE1, HIPK1, DHX9, CHST3, OSBPL8, OSMR, FERMT2, YES1, BMP2K,
HIGD1AP11, ICE1, CDK12, C2CD2, ECHDC3, SNX18P8, IPO8, YTHDF3, AC011742.3, B3GNT2, UBR3, HIVEP2, PURB, FRMD6, RAB3GAP1, AC090094.1, TGOLN2, VCAN, ATE1, ANKRD50, MET, CYBRD1, EVC, SEC23A, VGLL3,
EGFR, ZFYVE9, HS2ST1, ZCCHC14, RP11-248J23.7, CEP192, DDX6, TMEM131, TSLIG3A, TRIO, MARF1, RPEP3, BIVM-ERCC5, TFRC, CYCSP29, KRT8P15, VIP, WDFY3, CLTC, HDLBP, UBE2Z, CREB3L2, CDC42BPB, TWF1, UBE2H,
ATP2A2, DMXL1, BIRC2, SAMTOR, SEC24A, TMED7-TICAM2, STAU1, RLIM, NKRF, FBXO30, TOR1B, BNC1, CYTH3, MBNL1, HSPA13, ICMT, BMPR2, CCDC47, ANLN, TPR, MARCHF3, SCARB2, ERI2, DSE, CCDC6,
CTNNA1, TMEM43, ZNF592, AHR, CHSY1, SLC39A14, ZDHHC5, PLA2G4A, PRP4K, NDST1, LTBP2, LANCL1, MAP4K4, AGFG1, PCNX1, CFAP97, MBTPS1, BMPER, NT5E, ETS1, NUP98, FAM168B, NCOA2, NECTIN3, PLPP7
